Organism: Homo sapiens
Source: miEAA, GO Annotations indirect mature

microRNAs (296):
hsa-miR-4478, hsa-miR-7160-5p, hsa-miR-3185, hsa-miR-7154-3p, hsa-miR-3173-3p, hsa-miR-1227-3p, hsa-miR-7703, hsa-miR-362-3p, hsa-miR-6720-5p, hsa-miR-140-3p, hsa-miR-6746-3p, hsa-let-7a-5p, hsa-miR-490-3p, hsa-miR-30b-3p, hsa-miR-1295b-5p, hsa-miR-548s, hsa-let-7c-5p, hsa-miR-6736-5p, hsa-miR-223-5p, hsa-miR-6792-3p, hsa-miR-7109-5p, hsa-miR-4268, hsa-miR-367-3p, hsa-miR-6894-5p, hsa-miR-4717-3p,
hsa-miR-3617-3p, hsa-miR-6516-5p, hsa-miR-6851-3p, hsa-miR-137-3p, hsa-miR-548ac, hsa-miR-3187-5p, hsa-miR-1266-3p, hsa-miR-4709-3p, hsa-miR-548ap-3p, hsa-miR-3192-5p, hsa-miR-4311, hsa-miR-6892-3p, hsa-miR-659-3p, hsa-miR-128-3p, hsa-miR-6070, hsa-miR-6134, hsa-miR-1199-3p, hsa-miR-25-3p, hsa-miR-1277-5p, hsa-miR-6772-3p, hsa-miR-373-5p, hsa-miR-6775-3p, hsa-miR-3163, hsa-miR-190a-3p, hsa-miR-329-3p,
hsa-miR-3929, hsa-miR-4696, hsa-miR-6086, hsa-miR-4691-5p, hsa-miR-3916, hsa-miR-544b, hsa-miR-4728-5p, hsa-miR-6511a-5p, hsa-miR-6768-3p, hsa-miR-2467-3p, hsa-miR-6769b-5p, hsa-miR-6749-3p, hsa-miR-6888-5p, hsa-miR-216b-5p, hsa-miR-3157-3p, hsa-miR-6072, hsa-miR-6785-5p, hsa-miR-371a-5p, hsa-miR-513c-5p, hsa-miR-4436b-5p, hsa-let-7b-5p, hsa-miR-6891-3p, hsa-miR-4433a-3p, hsa-miR-92b-3p, hsa-miR-6783-3p,
hsa-miR-377-5p, hsa-miR-6506-5p, hsa-miR-1207-3p, hsa-miR-485-5p, hsa-miR-558, hsa-miR-3190-5p, hsa-miR-4704-3p, hsa-miR-6499-3p, hsa-miR-4458, hsa-miR-548az-3p, hsa-miR-1237-5p, hsa-miR-3928-3p, hsa-miR-4464, hsa-miR-4484, hsa-miR-5011-5p, hsa-miR-7851-3p, hsa-miR-616-5p, hsa-miR-6858-5p, hsa-miR-3689a-3p, hsa-miR-7106-5p, hsa-miR-1910-3p, hsa-miR-3918, hsa-miR-4748, hsa-miR-7162-3p, hsa-miR-511-3p,
hsa-miR-4768-3p, hsa-miR-548t-3p, hsa-miR-3689c, hsa-miR-4689, hsa-miR-4486, hsa-miR-6876-5p, hsa-miR-3160-3p, hsa-miR-1252-5p, hsa-miR-4487, hsa-miR-6501-3p, hsa-miR-215-5p, hsa-miR-4793-3p, hsa-miR-4432, hsa-miR-188-3p, hsa-miR-4697-5p, hsa-miR-6729-5p, hsa-miR-5582-5p, hsa-miR-7157-3p, hsa-miR-192-5p, hsa-miR-127-3p, hsa-miR-98-5p, hsa-miR-144-3p, hsa-miR-3178, hsa-miR-4784, hsa-miR-4665-5p,
hsa-miR-1827, hsa-miR-4500, hsa-miR-612, hsa-miR-4514, hsa-miR-18a-3p, hsa-miR-1247-3p, hsa-miR-24-3p, hsa-miR-665, hsa-miR-224-5p, hsa-miR-5008-5p, hsa-miR-619-5p, hsa-miR-550b-2-5p, hsa-miR-6506-3p, hsa-miR-6780a-5p, hsa-miR-548bb-3p, hsa-miR-329-5p, hsa-let-7g-5p, hsa-miR-1291, hsa-let-7d-5p, hsa-miR-6089, hsa-miR-6499-5p, hsa-miR-7157-5p, hsa-miR-550a-5p, hsa-miR-375-3p, hsa-miR-4710,
hsa-miR-363-3p, hsa-miR-346, hsa-miR-658, hsa-miR-32-5p, hsa-let-7e-5p, hsa-miR-1275, hsa-miR-6891-5p, hsa-miR-548e-3p, hsa-miR-548aa, hsa-miR-6512-3p, hsa-miR-4252, hsa-miR-4649-5p, hsa-miR-5089-5p, hsa-miR-30e-5p, hsa-miR-3124-3p, hsa-miR-744-5p, hsa-miR-6128, hsa-miR-6889-3p, hsa-miR-328-3p, hsa-miR-532-3p, hsa-miR-5186, hsa-miR-196a-3p, hsa-miR-4310, hsa-miR-766-5p, hsa-miR-5008-3p,
hsa-miR-216a-3p, hsa-miR-141-5p, hsa-miR-4645-5p, hsa-miR-5002-3p, hsa-miR-766-3p, hsa-miR-410-3p, hsa-miR-4692, hsa-let-7f-5p, hsa-miR-4284, hsa-miR-6779-5p, hsa-miR-3622a-5p, hsa-miR-4260, hsa-miR-6845-3p, hsa-miR-3664-5p, hsa-miR-548h-3p, hsa-miR-5572, hsa-miR-6803-5p, hsa-miR-6734-3p, hsa-miR-6799-5p, hsa-miR-508-5p, hsa-miR-6884-5p, hsa-miR-6075, hsa-miR-4448, hsa-miR-7847-3p, hsa-miR-642a-5p,
hsa-miR-4701-3p, hsa-miR-4651, hsa-miR-6509-3p, hsa-miR-7109-3p, hsa-miR-193b-3p, hsa-miR-597-5p, hsa-miR-4673, hsa-miR-149-3p, hsa-miR-1343-3p, hsa-let-7i-5p, hsa-miR-3613-3p, hsa-miR-513a-5p, hsa-miR-6769a-5p, hsa-miR-661, hsa-miR-5197-3p, hsa-miR-3926, hsa-miR-3120-5p, hsa-miR-548c-3p, hsa-miR-18b-3p, hsa-miR-451b, hsa-miR-6751-5p, hsa-miR-6077, hsa-miR-548z, hsa-miR-221-5p, hsa-miR-3606-5p,
hsa-miR-3074-5p, hsa-miR-6848-5p, hsa-miR-548f-3p, hsa-miR-592, hsa-miR-5580-3p, hsa-miR-1912-3p, hsa-miR-3689b-3p, hsa-miR-340-5p, hsa-miR-299-5p, hsa-miR-4537, hsa-miR-152-5p, hsa-miR-296-3p, hsa-miR-1285-3p, hsa-miR-939-3p, hsa-miR-25-5p, hsa-miR-765, hsa-miR-4257, hsa-miR-1271-3p, hsa-miR-6737-3p, hsa-miR-6888-3p, hsa-miR-132-3p, hsa-miR-500b-3p, hsa-miR-6846-5p, hsa-miR-3150b-3p, hsa-miR-1262,
hsa-miR-1976, hsa-miR-574-5p, hsa-miR-3681-3p, hsa-miR-7977, hsa-miR-514b-5p, hsa-miR-4533, hsa-miR-650, hsa-miR-106a-5p, hsa-miR-1295b-3p, hsa-miR-7152-5p, hsa-miR-6867-5p, hsa-miR-202-3p, hsa-miR-4423-3p, hsa-miR-455-3p, hsa-miR-4649-3p, hsa-miR-3135a, hsa-miR-5189-5p, hsa-miR-4488, hsa-miR-548an, hsa-miR-6883-5p, hsa-miR-2276-5p, hsa-miR-6859-5p, hsa-miR-548d-3p, hsa-miR-5589-3p, hsa-miR-29b-2-5p,
hsa-miR-3125, hsa-miR-4684-5p, hsa-miR-372-5p, hsa-miR-7110-3p, hsa-miR-92a-3p, hsa-miR-6860, hsa-miR-551b-5p, hsa-miR-6849-3p, hsa-miR-8073, hsa-miR-155-5p, hsa-miR-450a-2-3p, hsa-miR-5582-3p, hsa-miR-4476, hsa-miR-1273h-5p, hsa-miR-371b-5p, hsa-miR-3612, hsa-miR-5003-3p, hsa-miR-548ar-3p, hsa-miR-550a-3-5p, hsa-miR-6748-5p, hsa-miR-548a-3p

microRNA set: t-circle formation (GO:0090656)
